# lead ion transport

Organism: Canis lupus familiaris
Source: Gene Ontology annotations
Aspect: biological process
Evidence codes: IEA electronic annotation

The directed movement of lead (Pb) ions into, out of or within a cell, or between cells, by means of some agent such as a transporter or pore.

Genes annotated directly (1):
- SLC11A2 (solute carrier family 11 member 2): involved in, IEA

Identifier: GO:0015692
Parent terms: is a metal ion transport
